Relations of Homo sapiens OR6X1 in curated interaction databases, through Pathway Commons

OR6X1 interacts with TRIP11 (IntAct/BioGRID) [PMID 30021884].